GO term: myoblast fate specification
Species: Drosophila melanogaster
Database: Gene Ontology annotations
Description: The process in which a cell becomes capable of differentiating autonomously into a myoblast in an environment that is neutral with respect to the developmental pathway. Upon specification, the cell fate can be reversed. A myoblast is a mononucleate cell type that, by fusion with other myoblasts, gives rise to the myotubes that eventually develop into skeletal muscle fibers.
Identifier: GO:0048626
Parent terms: is a cell fate specification; part of myoblast fate commitment
Aspect: biological process
Evidence codes: IGI genetic interaction; IMP mutant phenotype

Genes annotated directly (3):
- ttk (tramtrack): involved in, IMP PMID:24961800
- htl (heartless): involved in, IMP PMID:10597291
- Ras85D (Ras oncogene at 85D): involved in, IGI with htl PMID:10597291
